Organism: Homo sapiens
Source: DGIdb

Targets (4):
- MC1R (melanocortin 1 receptor): agonist; GuideToPharmacology
- MC3R (melanocortin 3 receptor): inhibitor; GuideToPharmacology
- MC4R (melanocortin 4 receptor): inhibitor; GuideToPharmacology
- MC5R (melanocortin 5 receptor): agonist; GuideToPharmacology

Compound: SHU9119
